Organism: Homo sapiens
Source: Harmonizome dataset DISEASES Text-mining Gene-Disease Association Evidence Scores
Set type: disease
Association: gene-disease associations from automated text-mining of biomedical literature
Measurement: association by text-mining

Genes (88):
- FUS (FUS DNA/RNA binding protein)
- DDIT3 (DNA damage inducible transcript 3)
- EWSR1 (EWS RNA binding protein 1)
- CLEC18C (C-type lectin domain family 18 member C)
- CLEC18A (C-type lectin domain family 18 member A)
- CREB3L2 (cAMP responsive element binding protein 3 like 2)
- MDM2 (MDM2 proto-oncogene)
- PYROXD2 (pyridine nucleotide-disulphide oxidoreductase domain 2)
- ATF1 (activating transcription factor 1)
- ZFTA (zinc finger translocation associated)
- PLAG1 (PLAG1 zinc finger)
- TAF15 (TATA-box binding protein associated factor 15)
- NPM3 (nucleophosmin/nucleoplasmin 3)
- NNAT (neuronatin)
- FLI1 (Fli-1 proto-oncogene, ETS transcription factor)
- DMRT2 (doublesex and mab-3 related transcription factor 2)
- LSM4 (LSM4 homolog, U6 small nuclear RNA and mRNA degradation associated)
- TRIM71 (tripartite motif containing 71)
- TSPAN31 (tetraspanin 31)
- NR4A3 (nuclear receptor subfamily 4 group A member 3)
- CREB3L3 (cAMP responsive element binding protein 3 like 3)
- MKNK2 (MAPK interacting serine/threonine kinase 2)
- MRTFB (myocardin related transcription factor B)
- CDK4 (cyclin dependent kinase 4)
- ETV1 (ETS variant transcription factor 1)
- YEATS4 (YEATS domain containing 4)
- CD34 (CD34 molecule)
- NFKBIZ (NFKB inhibitor zeta)
- CREB3L4 (cAMP responsive element binding protein 3 like 4)
- SPEG (striated muscle enriched protein kinase)
- DYRK2 (dual specificity tyrosine phosphorylation regulated kinase 2)
- RAD51B (RAD51 paralog B)
- DIO3 (iodothyronine deiodinase 3)
- FBLN2 (fibulin 2)
- HMGA2 (high mobility group AT-hook 2)
- TCF12 (transcription factor 12)
- COL14A1 (collagen type XIV alpha 1 chain)
- ST13 (ST13 Hsp70 interacting protein)
- OGA (O-GlcNAcase)
- TP53 (tumor protein p53)
- ZNF217 (zinc finger protein 217)
- TGFBR3 (transforming growth factor beta receptor 3)
- CHMP2B (charged multivesicular body protein 2B)
- CYS1 (cystin 1)
- REST (RE1 silencing transcription factor)
- NR0B1 (nuclear receptor subfamily 0 group B member 1)
- ALK (ALK receptor tyrosine kinase)
- IGF1R (insulin like growth factor 1 receptor)
- AGO2 (argonaute RISC catalytic component 2)
- COL11A2P1 (collagen type XI alpha 2 pseudogene 1)
- COL11A2 (collagen type XI alpha 2 chain)
- PRCC (proline rich mitotic checkpoint control factor)
- MYF5 (myogenic factor 5)
- IL24 (interleukin 24)
- HTN3 (histatin 3)
- CEBPB (CCAAT enhancer binding protein beta)
- COL1A1 (collagen type I alpha 1 chain)
- CEBPZ (CCAAT enhancer binding protein zeta)
- THBS1 (thrombospondin 1)
- ZKSCAN7 (zinc finger with KRAB and SCAN domains 7)
- SERPINE2 (serpin family E member 2)
- SS18 (SS18 subunit of BAF chromatin remodeling complex)
- PDGFB (platelet derived growth factor subunit B)
- HBA1 (hemoglobin subunit alpha 1)
- HNRNPDL (heterogeneous nuclear ribonucleoprotein D like)
- PRG4 (proteoglycan 4)
- HBA2 (hemoglobin subunit alpha 2)
- YBX1 (Y-box binding protein 1)
- TPM3 (tropomyosin 3)
- HNRNPC (heterogeneous nuclear ribonucleoprotein C)
- ETV4 (ETS variant transcription factor 4)
- MARS1 (methionyl-tRNA synthetase 1)
- DLK1 (delta like non-canonical Notch ligand 1)
- NCOA2 (nuclear receptor coactivator 2)
- MTOR (mechanistic target of rapamycin kinase)
- FGF8 (fibroblast growth factor 8)
- MSX1 (msh homeobox 1)
- CHI3L1 (chitinase 3 like 1)
- TUBA1A (tubulin alpha 1a)
- PML (PML nuclear body scaffold)
- PLIN2 (perilipin 2)
- CFD (complement factor D)
- AMBP (alpha-1-microglobulin/bikunin precursor)
- CD68 (CD68 molecule)
- E2F4 (E2F transcription factor 4)
- PPARG (peroxisome proliferator activated receptor gamma)
- MUC4 (mucin 4, cell surface associated)
- AXL (AXL receptor tyrosine kinase)

Gene set: myxoid liposarcoma
OMIM mapping confirmed by DO. [SN]. (Human Disease Ontology, DOID_5363)
